Organism: Homo sapiens
Source: DGIdb

Targets (6):
- PLK1 (polo like kinase 1): DTC
- RAPGEF3 (Rap guanine nucleotide exchange factor 3): DTC
- RAPGEF4 (Rap guanine nucleotide exchange factor 4): DTC
- USP1 (ubiquitin specific peptidase 1): DTC
- NFE2L2 (NFE2 like bZIP transcription factor 2): DTC
- TSG101 (tumor susceptibility 101): DTC

Compound: 2,4-DIHYDROXYBENZOPHENONE
